Organism: Sus scrofa
Source: Gene Ontology annotations
Aspect: biological process
Evidence codes: IEA electronic annotation

Genes annotated directly: involved in, IEA (7):
A0A8W4FNM3, F8S321, SCAND3, THAP9, NYNRIN, GIN1, A0A5G2RLT5

GO term: DNA integration
The process in which a DNA segment is incorporated into another, usually larger, DNA molecule such as a chromosome.
Identifier: GO:0015074
Parent terms: is a DNA metabolic process
